NCI-H1793
Homo sapiens, Enrichr library DepMap CRISPR GeneDependency CellLines 2023

Set type: genes whose CRISPR knockout reduces the fitness of a cancer cell line
Resource: https://depmap.org/

Genes (425):
AARS2, ACAD9, ACOX1, ACSL3, AGAP9, AGPAT2, AIFM1, AK2, ALAD, ALAS1, ALG10B, ALG8, AMY2A, AQP7, ARHGAP11A, ARHGEF5, ARID2, ARMC5, ASCC3, ATMIN, ATP5ME, ATP5PF, ATP5PO, ATXN10, AURKAIP1,
BAP1, BBLN, BCS1L, BIRC6, BLTP2, BRAP, BRCA1, BRPF1, C11orf68, C18ORF21, C19orf25, C1D, C9orf78, CA5A, CACYBP, CAD, CCDC137, CCDC43, CDC25A, CDC42SE1, CDK6, CEP131, CEP43, CHMP1A, CIAO2A,
CIRSR, CIT, CITED4, CLPB, CNN2, CNOT7, COA5, COA7, COASY, COG2, COG5, COG7, COQ5, COQ8B, COX18, COX19, COX4I1, COX5B, COX6B1, COX6C, COXFA4, CPAMD8, CRYGD, CSH2, CTAGE9,
CTC1, CTDNEP1, CWC25, CXCL2, CYB5B, CYC1, DARS2, DDA1, DDN, DEPDC1, DHODH, DLST, DNAJB12, DNM1, DPM3, DYNC1LI1, DYNC1LI2, EARS2, EIF5AL1, EIF5B, EMC4, EPOP, ERAL1, ERBB3, EXT1,
EXT2, EXTL3, FAF2, FAM50A, FAR2, FARS2, FERMT2, FGFR1, FGFR1OP2, FKBP1A, FOXA1, FOXO3B, FRAT2, GADD45GIP1, GART, GFM1, GJA3, GLMN, GMNN, GOLGA2, GOLGA6D, GOLGA6L6, GOLGA8N, GOLT1B, GPAT2,
GPATCH1, H1-2, H2AC8, H3C3, H3C4, HAP1, HAPLN2, HARS2, HCCS, HEXIM1, HIGD2A, HMBS, HMGN1, HNRNPA1L2, HOXD11, HOXD13, HSD17B4, HSF1, HSP90AA1, IDH3A, IFITM2, IGLON5, ILK, IMPDH2, INHBE,
INS, IREB2, IST1, ISYNA1, ITGAV, ITGB5, KATNB1, KIAA2013, KIF14, KIF18B, KIF2C, KIFBP, KLF16, KRAS, KRT33A, KRTAP10-9, KRTAP5-3, LARS2, LDB1, LGALS9, LSM14A, LTF, LYSMD1, MARCHF5, MARCHF6,
MARCHF9, MATR3, MBTPS2, MEAF6, MED10, MED19, MED7, METTL15, MGAT1, MIB1, MICOS10, MICOS13, MIMS1, MIX23, MLX, MPRIP, MRPL11, MRPL12, MRPL14, MRPL15, MRPL16, MRPL17, MRPL23, MRPL24, MRPL28,
MRPL3, MRPL46, MRPL47, MRPL48, MRPL50, MRPL51, MRPL54, MRPL58, MRPL9, MRPS15, MRPS18B, MRPS2, MRPS25, MRPS26, MRPS27, MRPS28, MRPS6, MRPS7, MT1G, MT2A, MTFMT, MTG1, MTRF1L, MUC20, MYG1,
MZF1, NARS2, NASP, NCOA4, NDE1, NDUFA10, NDUFA13, NDUFA2, NDUFA6, NDUFA8, NDUFA9, NDUFAF3, NDUFAF4, NDUFB2, NDUFB4, NDUFB6, NDUFB8, NDUFS1, NDUFS2, NDUFS7, NDUFV1, NDUFV2, NFE2L2, NFE2L3, NISCH,
NONO, NPEPPS, NRDC, NSUN4, NUTM2A, OR10A4, OR4K1, OR6C6, OR8A1, OST4, OTX1, PABIR1, PARS2, PCMTD2, PCNX3, PDCD6, PDCD6IP, PDCL3, PDPR, PET117, PEX11B, PEX6, PFAS, PGM3, PHF12,
PIGH, PIGY, PIK3CA, PIK3R4, PNISR, POM121, POT1, POTEH, PPARGC1B, PPP6C, PPP6R3, PRAMEF18, PRPF39, PRUNE1, PSMG1, PTBP1, PTCD1, PTK2, PTTG1, PYURF, QRSL1, RAB7A, RALGAPA1, RARS2, RASA4,
RBM33, RCC1L, RCN2, RELA, RER1, RFK, RHOA, RHPN1, RMND5A, RNF123, RNF40, RPIA, RPL41, RRP36, RSAD1, RSPH9, SCNM1, SCO1, SCO2, SCYL1, SDHA, SDHB, SEC62, SETDB1, SHOC2,
SIGLEC11, SINHCAF, SLC25A10, SLC25A38, SLC31A1, SLC35A1, SLC35A2, SLC39A10, SLC3A2, SLC4A7, SMARCA2, SMIM3, SMIM7, SMPD4, SMS, SNRNP48, SOCS3, SOS1, SOWAHC, SPAG5, SPNS1, SPTSSA, SREBF1, SSBP1, SSBP3,
SSR2, STARD7, STAT3, STIP1, STN1, STT3A, SUPT20H, TACC3, TADA1, TADA2B, TAF5L, TAF6L, TAFAZZIN, TBC1D28, TCERG1, TFAP4, TGIF1, THAP5, THOC6, TIMM8A, TKT, TLN1, TMEM165, TMEM167A, TMEM216,
TMEM242, TMX2, TNNT2, TOR2A, TOX4, TPRKB, TRIM28, TRIM61, TRMT10C, TRNAU1AP, TRNP1, TRUB2, TSEN34, TUBB4B, TUFM, TWNK, UBA6, UBAP2L, UBE2K, UBE2V1, UGP2, UGT1A4, UMPS, UNC50, UQCR11,
UQCRB, UQCRQ, USE1, USP18, UTP14A, UXS1, VEZT, VPS16, VPS4A, VPS4B, VTI1B, WARS2, WDR48, WWTR1, XYLT2, YME1L1, ZC3H13, ZEB1, ZFP36L1, ZNF217, ZNF322, ZNF468, ZNF730, ZNF91, ZRANB2
